microRNA set: transport along microtubule (GO:0010970)
Species: Homo sapiens
Database: miEAA, GO Annotations indirect mature

microRNAs (7):
hsa-miR-496, hsa-miR-4789-5p, hsa-miR-5583-5p, hsa-miR-335-5p, hsa-miR-3129-3p, hsa-miR-3924, hsa-miR-1301-3p
